Drug targets in DrugBank (Homo sapiens), drug, status and target genes

Ifenprodil (withdrawn): KCNJ5, GRIN1, KCNJ6, GRIN2B, KCNJ3, CELA1
Phorbol 12-myristate 13-acetate diester (status not stated): KCNJ5, TRPV4, KCNT1, KCNT2
Phenformin (approved, withdrawn): KCNJ8, PRKAA1, PRKAG1, PRKAB1
Doxapram (approved): KCNK9, KCNK3
Bendroflumethiazide (approved): KCNMA1, CA4, SLC12A3, CA2, SLC12A1, CA1
Chlorzoxazone (approved): KCNMA1
Dequalinium (approved): KCNMA1, XIAP, PRKCA, CALM1, KCNN1, KCNN2, CNGA1, KCNN3, SNCA, CNGA2
Halothane (approved): KCNMA1, KCNN4, GRIN2A, GABRA1, KCNJ6, MT-ND1, KCNJ3, RHO, GLRA1, KCNK9, KCNK3, NPSR1, GRIN3B, ATP2B1, GRIN3A, GNG2
Nitrendipine (approved): KCNMA1, CACNA2D2, CACNA1H, CACNB2, CACNA2D1, CACNA1D, CACNA1C, CACNA1S
Ritodrine (approved): KCNMA1, SULT1C4, MYLK, ATP2C1, ADRB1, KCNJ1, ADRB2
Trimebutine (approved): KCNMA1, OPRM1, CHRM2, CHRM3, CACNA1G, CHRM1, CHRM4, CACNA1C
Rimtuzalcap (status not stated): KCNN1, KCNN2, KCNN3
Zoxazolamine (withdrawn): KCNN2
Senicapoc (status not stated): KCNN4
ICA-105665 (status not stated): KCNQ1, KCNQ2, KCNQ4, KCNQ5, KCNQ3
Indapamide (approved): KCNQ1, SLC12A3
Pyrithione (approved): KCNQ1
Ezogabine (approved): KCNQ2, KCNQ4, KCNQ5, KCNQ3
Meclofenamic acid (approved): KCNQ2, PTGS2, PTGS1, ALOX5, KCNQ3
Linopirdine (experimental): KCNQ3
GSK-2879552 (status not stated): KDM1A
IMG-7289 (status not stated): KDM1A
Seclidemstat (status not stated): KDM1A
1-{4-[4-Amino-6-(4-methoxyphenyl)furo[2,3-d]pyrimidin-5-yl]phenyl}-3-[2-fluoro-5-(trifluoromethyl)phenyl]urea (experimental): KDR
3-(2-aminoquinazolin-6-yl)-1-(3,3-dimethylindolin-6-yl)-4-methylpyridin-2(1H)-one (experimental): KDR
3-(2-aminoquinazolin-6-yl)-4-methyl-1-[3-(trifluoromethyl)phenyl]pyridin-2(1H)-one (experimental): KDR
4-[3-Hydroxyanilino]-6,7-Dimethoxyquinazoline (experimental): KDR, CDK2
4-[[2-[[4-chloro-3-(trifluoromethyl)phenyl]amino]-3H-benzimidazol-5-yl]oxy]-N-methyl-pyridine-2-carboxamide (experimental): KDR
6-chloro-N-pyrimidin-5-yl-3-{[3-(trifluoromethyl)phenyl]amino}-1,2-benzisoxazole-7-carboxamide (experimental): KDR
Altiratinib (status not stated): KDR, MET, TEK, NTRK3, NTRK1
Axitinib (approved): KDR, FLT1, FLT4, ABL1
Brivanib (status not stated): KDR
CP-547632 (status not stated): KDR
CYC116 (status not stated): KDR, AURKA
Cabozantinib (approved): KDR, MET, RET
Cediranib (status not stated): KDR
Erdafitinib (approved): KDR, FGFR3, FGFR2, CSF1R, RET, PDGFRB, KIT, FGFR1, PDGFRA, FGFR4
Foretinib (status not stated): KDR, MET, HGF
Fruquintinib (approved): KDR, FLT1, FLT4
Golvatinib (status not stated): KDR, MET
